# o6-benzylguanine

Organism: Homo sapiens
Source: DSigDB
Evidence: ChEMBL activity

Targets (4):
- CYP1A2 (cytochrome P450 family 1 subfamily A member 2): AC50 1000.0 nM
- CYP2C19 (cytochrome P450 family 2 subfamily C member 19): Potency 6309.6 nM; AC50 6309.57 nM
- CYP3A4 (cytochrome P450 family 3 subfamily A member 4): AC50 7943.28 nM; Potency 7943.3 nM
- MGMT (O-6-methylguanine-DNA methyltransferase)
